abnormal tumor latency
Mus musculus (genes given as human orthologs), Harmonizome dataset MPO Gene-Phenotype Associations

anomaly in the expected time of onset of tumor occurrence (Mammalian Phenotype Ontology, MP_0010307)

Link: http://www.informatics.jax.org/searches/Phat.cgi?id=MP:0010307
Set type: phenotype
Association: gene-phenotype associations from phenotyping studies of knockout mice
Measurement: association by various assays depending on phenotype

Genes (19):
BRCA2, BUB1, CACFD1, DCLRE1A, EGR1, ERCC2, FOXO3, IFNG, IL22RA2, KLF10, MGAT5, MSH2, NBN, PCSK6, PRF1, RASAL2, RGPD1, TP53, TREM1
